# regulation of stem cell differentiation

Organism: Macaca mulatta
Source: Gene Ontology annotations
Aspect: biological process
Evidence codes: IEA electronic annotation

Any process that modulates the frequency, rate or extent of stem cell differentiation.

Genes annotated directly (3):
- OCIAD1 (OCIA domain containing 1): involved in, IEA
- SMYD5 (SMYD family member 5): involved in, IEA
- TGFBR2 (transforming growth factor beta receptor 2): involved in, IEA

Further genes annotated to more specific terms (38):
- DHX36 (DEAH-box helicase 36)
- EIF2AK2 (eukaryotic translation initiation factor 2 alpha kinase 2)
- FOXC1 (forkhead box C1)
- GSK3B (glycogen synthase kinase 3 beta)
- HES1 (hes family bHLH transcription factor 1)
- HES5 (hes family bHLH transcription factor 5)
- HNRNPU (heterogeneous nuclear ribonucleoprotein U)
- HOXB4 (homeobox B4)
- HSPA9 (heat shock protein family A (Hsp70) member 9)
- JAG1 (jagged canonical Notch ligand 1)
- KAT5 (lysine acetyltransferase 5)
- LTBP3 (latent transforming growth factor beta binding protein 3)
- MTCH2 (mitochondrial carrier 2)
- NELFB (negative elongation factor complex member B)
- NFE2L2 (NFE2 like bZIP transcription factor 2)
- NOTCH1 (notch receptor 1)
- NR6A1 (nuclear receptor subfamily 6 group A member 1)
- NUDT21 (nudix hydrolase 21)
- PDGFRA (platelet derived growth factor receptor alpha)
- PRICKLE1 (prickle planar cell polarity protein 1)
- PRKDC (protein kinase, DNA-activated, catalytic subunit)
- PTN (pleiotrophin)
- PUS7 (pseudouridine synthase 7)
- RBM24 (RNA binding motif protein 24)
- REST (RE1 silencing transcription factor)
- SIRT6 (sirtuin 6)
- SLC4A11 (solute carrier family 4 member 11)
- SOX5 (SRY-box transcription factor 5)
- SOX6 (SRY-box transcription factor 6)
- SOX9 (SRY-box transcription factor 9)
- SP7 (Sp7 transcription factor)
- TBX5 (T-box transcription factor 5)
- TCF15 (transcription factor 15)
- TGFB2 (transforming growth factor beta 2)
- TRIM6 (tripartite motif containing 6)
- WNT3 (Wnt family member 3)
- YTHDF2 (YTH N6-methyladenosine RNA binding protein F2)
- ZFP36L2 (ZFP36 ring finger protein like 2)

Identifier: GO:2000736
Parent terms: is a regulation of cell differentiation
Regulates: regulates stem cell differentiation
Child terms with annotated genes: regulation of cardioblast differentiation (4); regulation of hematopoietic stem cell differentiation (9); negative regulation of stem cell differentiation (15); positive regulation of stem cell differentiation (17); regulation of mesenchymal stem cell differentiation (10)
